Organism: Mus musculus
Source: miEAA, GO Annotations indirect mature

microRNAs (25):
- mmu-miR-214-3p
- mmu-miR-3057-3p
- mmu-miR-181a-5p
- mmu-miR-34b-5p
- mmu-miR-298-5p
- mmu-miR-466q
- mmu-miR-1905
- mmu-miR-1199-5p
- mmu-miR-363-5p
- mmu-miR-761
- mmu-miR-188-5p
- mmu-miR-1195
- mmu-miR-871-5p
- mmu-miR-669c-3p
- mmu-miR-467f
- mmu-miR-3089-5p
- mmu-miR-188-3p
- mmu-miR-5113
- mmu-miR-541-5p
- mmu-miR-1249-3p
- mmu-miR-124-3p
- mmu-miR-466f-3p
- mmu-miR-876-5p
- mmu-miR-709
- mmu-let-7b-5p

microRNA set: ER-associated misfolded protein catabolic process (GO:0071712)
